Gene list: PMC10363146-41598 2023 38681 MOESM1 ESM.pdf-373-FOXF2 FOXF2
Species: Homo sapiens
Database: Enrichr library Rummagene transcription factors
Study: PMC10363146
Set type: gene sets mined from supplementary tables of open-access papers
Resource: https://rummagene.com/

Genes (17):
ACTG2, ADAMTS10, ADGRA2, COL1A2, EDIL3, ELAPOR1, HDC, LDB3, PITPNC1, PLAA, PLEKHG2, PRRT4, RB1CC1, SARM1, SPAG1, TPM2, VCAN
